retn
Homo sapiens, Harmonizome dataset GeneRIF Biological Term Annotations

resistin. This gene belongs to the family defined by the mouse resistin-like genes. The characteristic feature of this family is the C-terminal stretch of 10 cys residues with identical spacing. The mouse homolog of this protein is secreted by adipocytes, and may be the hormone potentially linking obesity to type II diabetes. Alternatively spliced transcript variants encoding the same protein have been found for this gene. [provided by RefSeq, Jul 2010] (NCBI Entrez Gene Database, 56729)

Set type: biological term
Association: gene-biological term associations from literature-supported statements describing functions of genes
Measurement: association by literature curation

Genes (12):
ADIPOQ ADIPOR2 CEBPA CEBPB CXCL8 IL6 LEP LEPR PPARG RETN TNF TRIB3
